visual learning
Macaca mulatta, Gene Ontology annotations

Any process in an organism in which a change in behavior of an individual occurs in response to repeated exposure to a visual cue.

Identifier: GO:0008542
Parent terms: is a visual behavior; is a associative learning
Aspect: biological process
Evidence codes: IEA electronic annotation

Genes annotated directly: involved in, IEA (9):
- TAFA2 (TAFA chemokine like family member 2)
- TUBA4A (tubulin alpha 4a)
- NOG (noggin)
- CHRD (chordin)
- NETO1 (neuropilin and tolloid like 1)
- FOXB1 (forkhead box B1)
- DEAF1 (DEAF1 transcription factor)
- NDST1 (N-deacetylase and N-sulfotransferase 1)
- CHRNB2 (cholinergic receptor nicotinic beta 2 subunit)
